Gene list: nfkb2
Organism: Homo sapiens
Source: Harmonizome dataset GeneRIF Biological Term Annotations
Set type: biological term
Association: gene-biological term associations from literature-supported statements describing functions of genes
Measurement: association by literature curation
nuclear factor of kappa light polypeptide gene enhancer in B-cells 2 (p49/p100). This gene encodes a subunit of the transcription factor complex nuclear factor-kappa-B (NFkB). The NFkB complex is expressed in numerous cell types and functions as a central activator of genes involved in inflammation and immune function. The protein encoded by this gene can function as both a transcriptional activator or repressor depending on its dimerization partner. The p100 full-length protein is co-translationally processed into a p52 active form. Chromosomal rearrangements and translocations of this locus have been observed in B cell lymphomas, some of which may result in the formation of fusion proteins. There is a pseudogene for this gene on chromosome 18. Alternative splicing results in multiple transcript variants. [provided by RefSeq, Dec 2013] (NCBI Entrez Gene Database, 4791)

Genes (6):
- FBXW7 (F-box and WD repeat domain containing 7)
- NFKB1 (nuclear factor kappa B subunit 1)
- MYC (MYC proto-oncogene, bHLH transcription factor)
- TRAF3 (TNF receptor associated factor 3)
- NFKB2 (nuclear factor kappa B subunit 2)
- NFKBIA (NFKB inhibitor alpha)
